Organism: Mus musculus
Source: Mouse Genome Informatics, Mammalian Phenotype annotations of single-gene genotypes

Genes whose perturbation gives this phenotype (111):
- Adcy3 (adenylate cyclase 3): Adcy3<tm1a(EUCOMM)Wtsi>/Adcy3<+>
- Afm (afamin): Afm<tm1a(KOMP)Wtsi>/Afm<tm1a(KOMP)Wtsi>
- Agtr1a (angiotensin II receptor, type 1a): Agtr1a<tm1Ecl>/Agtr1a<tm1Ecl> PMID:17607364
- Ahrr (aryl-hydrocarbon receptor repressor): Ahrr<tm1b(KOMP)Wtsi>/Ahrr<tm1b(KOMP)Wtsi>
- Angel1 (angel homolog 1): Angel1<tm1(NCOM)Cmhd>/Angel1<tm1(NCOM)Cmhd>
- Ap4e1 (adaptor-related protein complex AP-4, epsilon 1): Ap4e1<tm1b(KOMP)Wtsi>/Ap4e1<tm1b(KOMP)Wtsi>
- Arhgef1 (Rho guanine nucleotide exchange factor 1): Arhgef1<tm1a(EUCOMM)Wtsi>/Arhgef1<tm1a(EUCOMM)Wtsi>
- Asah1 (N-acylsphingosine amidohydrolase 1): Asah1<tm1Medin>/Asah1<tm1Medin> PMID:23681708
- Asb10 (ankyrin repeat and SOCS box-containing 10): Asb10<tm2b(KOMP)Wtsi>/Asb10<tm2b(KOMP)Wtsi>
- Atl2 (atlastin GTPase 2): Atl2<tm2b(EUCOMM)Hmgu>/Atl2<+>
- Bag1 (BCL2-associated athanogene 1): Bag1<tm1a(EUCOMM)Hmgu>/Bag1<tm1a(EUCOMM)Hmgu>
- Bbs5 (Bardet-Biedl syndrome 5): Bbs5<tm1b(EUCOMM)Wtsi>/Bbs5<tm1b(EUCOMM)Wtsi>
- Bmp6 (bone morphogenetic protein 6): Bmp6<em1(IMPC)Ccpcz>/Bmp6<em1(IMPC)Ccpcz>
- Bpgm (2,3-bisphosphoglycerate mutase): Bpgm<m1Pgrs>/Bpgm<m1Pgrs> PMID:32966787
- C1ql4 (complement component 1, q subcomponent-like 4): C1ql4<tm1Lex>/C1ql4<tm1Lex> PMID:35579659
- Cav1 (caveolin 1, caveolae protein): Cav1<em2(IMPC)Ics>/Cav1<em2(IMPC)Ics>
- Ccdc183 (coiled-coil domain containing 183): Ccdc183<em1(IMPC)Hmgu>/Ccdc183<em1(IMPC)Hmgu>
- Cfb (complement factor B): Cfb<tm1.1(KOMP)Wtsi>/Cfb<tm1.1(KOMP)Wtsi>
- Chn1 (chimerin 1): Chn1<tm1.1(KOMP)Vlcg>/Chn1<tm1.1(KOMP)Vlcg>
- Cldn13 (claudin 13): Cldn13<tm1.1(KOMP)Vlcg>/Cldn13<tm1.1(KOMP)Vlcg>
- Clec10a (C-type lectin domain family 10, member A): Clec10a<tm1Hed>/Clec10a<tm1Hed> PMID:12077344
- Clpp (caseinolytic mitochondrial matrix peptidase proteolytic subunit): Clpp<tm1a(EUCOMM)Wtsi>/Clpp<tm1a(EUCOMM)Wtsi>
- Cops4 (COP9 signalosome subunit 4): Cops4<tm1a(EUCOMM)Hmgu>/Cops4<+>
- Crlf3 (cytokine receptor-like factor 3): Crlf3<tm1a(KOMP)Wtsi>/Crlf3<tm1a(KOMP)Wtsi>
- Cyb561 (cytochrome b-561): Cyb561<tm1a(EUCOMM)Wtsi>/Cyb561<tm1a(EUCOMM)Wtsi>
- Cyp1a1 (cytochrome P450, family 1, subfamily a, polypeptide 1): Cyp1a1<tm1.1Dwn>/Cyp1a1<tm1.1Dwn> PMID:19047483; Cyp1a1<tm4.1Dwn>/Cyp1a1<tm4.1Dwn> PMID:19047483
- Daam2 (dishevelled associated activator of morphogenesis 2): Daam2<tm1b(KOMP)Wtsi>/Daam2<tm1b(KOMP)Wtsi>
- Dhps (deoxyhypusine synthase): Dhps<tm2a(EUCOMM)Wtsi>/Dhps<+>
- Dkk3 (dickkopf WNT signaling pathway inhibitor 3): Dkk3<tm1Cni>/Dkk3<tm1Cni> PMID:16508007
- Dock10 (dedicator of cytokinesis 10): Dock10<tm1a(EUCOMM)Hmgu>/Dock10<tm1a(EUCOMM)Hmgu>
- Dock6 (dedicator of cytokinesis 6): Dock6<em1(IMPC)J>/Dock6<+>
- Egln1 (egl-9 family hypoxia-inducible factor 1): Egln1<tm1.1Fsl>/Egln1<+> PMID:24121508; Egln1<tm2.2Fsl>/Egln1<+> PMID:24121508
- Elmod1 (ELMO/CED-12 domain containing 1): Elmod1<tm1a(EUCOMM)Hmgu>/Elmod1<tm1a(EUCOMM)Hmgu>
- Elmod2 (ELMO/CED-12 domain containing 2): Elmod2<tm1b(EUCOMM)Hmgu>/Elmod2<+>
- Epas1 (endothelial PAS domain protein 1): Epas1<tm1.1Fsl>/Epas1<tm1.1Fsl> PMID:23640890; Epas1<tm1.1Fsl>/Epas1<+> PMID:23640890
- Epor (erythropoietin receptor): Epor<tm1.4Jtp>/Epor<+> PMID:11158582
- Espn (espin): Espn<tm1a(EUCOMM)Wtsi>/Espn<tm1a(EUCOMM)Wtsi>
- Fam163a (family with sequence similarity 163, member A): Fam163a<tm2b(KOMP)Wtsi>/Fam163a<tm2b(KOMP)Wtsi>
- Fes (Fes proto-oncogene, tyrosine kinase): Fes<tm2Pag>/Fes<tm2Pag> PMID:11909942
- Fkbp10 (FK506 binding protein 10): Fkbp10<tm2a(EUCOMM)Wtsi>/Fkbp10<+>
- Fpr3 (formyl peptide receptor 3): Fpr3<tm1b(EUCOMM)Hmgu>/Fpr3<tm1b(EUCOMM)Hmgu>
- Gpalpp1 (GPALPP motifs containing 1): Gpalpp1<em1(IMPC)Hmgu>/Gpalpp1<em1(IMPC)Hmgu>
- Gpnmb (glycoprotein (transmembrane) nmb): Gpnmb<tm1.1(KOMP)Vlcg>/Gpnmb<tm1.1(KOMP)Vlcg>
- Gprc6a (G protein-coupled receptor, family C, group 6, member A): Gprc6a<tm1.1(KOMP)Vlcg>/Gprc6a<tm1.1(KOMP)Vlcg>
- Gtpbp10 (GTP-binding protein 10 (putative)): Gtpbp10<tm1b(KOMP)Mbp>/Gtpbp10<tm1b(KOMP)Mbp>
- Hjv (hemojuvelin BMP co-receptor): Hjv<tm1b(KOMP)Wtsi>/Hjv<tm1b(KOMP)Wtsi>
- Hmcn2 (hemicentin 2): Hmcn2<tm1b(EUCOMM)Wtsi>/Hmcn2<tm1b(EUCOMM)Wtsi>
- Hmgb3 (high mobility group box 3): Hmgb3<tm1Dmb>/Y PMID:15358624
- Hpse (heparanase): Hpse<tm1Jpli>/Hpse<tm1Jpli> PMID:19360105
- Idh2 (isocitrate dehydrogenase 2 (NADP+), mitochondrial): Idh2<tm1b(EUCOMM)Hmgu>/Idh2<tm1b(EUCOMM)Hmgu>
- Il24 (interleukin 24): Il24<tm1.1(KOMP)Vlcg>/Il24<tm1.1(KOMP)Vlcg>
- Jup (junction plakoglobin): Jup<tm1.1(KOMP)Vlcg>/Jup<+>
- Kcnh3 (potassium voltage-gated channel, subfamily H (eag-related), member 3): Kcnh3<tm1.1(KOMP)Vlcg>/Kcnh3<tm1.1(KOMP)Vlcg>
- Kctd11 (potassium channel tetramerisation domain containing 11): Kctd11<em1(IMPC)J>/Kctd11<em1(IMPC)J>
- Keg1 (kidney expressed gene 1): Keg1<tm1b(KOMP)Mbp>/Keg1<tm1b(KOMP)Mbp>
- Kit (Kit proto-oncogene receptor tyrosine kinase): Kit<Mhdasco1>/Kit<Mhdasco1> PMID:17612398; Kit<Mhdasco5>/Kit<Mhdasco5> PMID:17612398; Kit<Whc1>/Kit<Whc1> PMID:17612398
- Krt17 (keratin 17): Krt17<tm1.1(KOMP)Vlcg>/Krt17<+>
- Krt32 (keratin 32): Krt32<em1(IMPC)Kmpc>/Krt32<em1(IMPC)Kmpc>
- Lepr (leptin receptor): Lepr<tm1b(EUCOMM)Wtsi>/Lepr<tm1b(EUCOMM)Wtsi>
- Lmod3 (leiomodin 3 (fetal)): Lmod3<em1(IMPC)Mbp>/Lmod3<+>
- Lrfn2 (leucine rich repeat and fibronectin type III domain containing 2): Lrfn2<tm1.1Jaru>/Lrfn2<tm1.1Jaru> PMID:33481887
- Ltbp1 (latent transforming growth factor beta binding protein 1): Ltbp1<tm1a(EUCOMM)Wtsi>/Ltbp1<tm1a(EUCOMM)Wtsi>
- Macrod2 (mono-ADP ribosylhydrolase 2): Macrod2<tm1.1(KOMP)Vlcg>/Macrod2<tm1.1(KOMP)Vlcg>
- Marchf2 (membrane associated ring-CH-type finger 2): Marchf2<em1(IMPC)Mbp>/Marchf2<em1(IMPC)Mbp>
- Mb (myoglobin): Mb<tm1Jsc>/Mb<tm1Jsc> PMID:10468637
- Mindy1 (MINDY lysine 48 deubiquitinase 1): Mindy1<tm1a(EUCOMM)Wtsi>/Mindy1<tm1a(EUCOMM)Wtsi>
- Mrpl3 (mitochondrial ribosomal protein L3): Mrpl3<em1(IMPC)J>/Mrpl3<+>
- Mybbp1a (MYB binding protein (P160) 1a): Mybbp1a<tm1b(EUCOMM)Hmgu>/Mybbp1a<+>
- Myh1 (myosin, heavy polypeptide 1, skeletal muscle, adult): Myh1<tm1b(KOMP)Wtsi>/Myh1<tm1b(KOMP)Wtsi>
- Mzb1 (marginal zone B and B1 cell-specific protein 1): Mzb1<em1(IMPC)Ccpcz>/Mzb1<em1(IMPC)Ccpcz>
- Npr3 (natriuretic peptide receptor 3): Npr3<tm1Unc>/Npr3<tm1Unc> PMID:10377427; Npr3<tm1Unc>/Npr3<+> PMID:10377427
- Nptn (neuroplastin): Nptn<tm1b(EUCOMM)Hmgu>/Nptn<tm1b(EUCOMM)Hmgu>
- Nr0b1 (nuclear receptor subfamily 0, group B, member 1): Nr0b1<em2(IMPC)Wtsi>/Y
- Nsf (N-ethylmaleimide sensitive fusion protein): Nsf<tm1b(KOMP)Mbp>/Nsf<+>
- Pcid2 (PCI domain containing 2): Pcid2<em1(IMPC)Ccpcz>/Pcid2<+>
- Pde4dip (phosphodiesterase 4D interacting protein (myomegalin)): Pde4dip<tm1b(KOMP)Wtsi>/Pde4dip<+>
- Pdgfrl (platelet-derived growth factor receptor-like): Pdgfrl<em1(IMPC)J>/Pdgfrl<em1(IMPC)J>
- Phkg2 (phosphorylase kinase, gamma 2 (testis)): Phkg2<tm1.1(KOMP)Vlcg>/Phkg2<+>
- Pik3cb (phosphatidylinositol-4,5-bisphosphate 3-kinase catalytic subunit beta): Pik3cb<tm1a(EUCOMM)Wtsi>/Pik3cb<+>; Pik3cb<tm1a(EUCOMM)Wtsi>/Pik3cb<tm1a(EUCOMM)Wtsi>
- Pkn1 (protein kinase N1): Pkn1<tm1b(KOMP)Wtsi>/Pkn1<tm1b(KOMP)Wtsi>
- Prom2 (prominin 2): Prom2<tm1.1(KOMP)Vlcg>/Prom2<tm1.1(KOMP)Vlcg>
- Ptpn2 (protein tyrosine phosphatase, non-receptor type 2): Ptpn2<tm1a(EUCOMM)Wtsi>/Ptpn2<+>
- Rabggta (Rab geranylgeranyl transferase, a subunit): Rabggta<tm1.1(KOMP)Vlcg>/Rabggta<+>
- Rft1 (RFT1 homolog): Rft1<tm1b(KOMP)Wtsi>/Rft1<+>
- Rnf123 (ring finger protein 123): Rnf123<em1(IMPC)J>/Rnf123<em1(IMPC)J>
- Rnf43 (ring finger protein 43): Rnf43<em1(IMPC)Tcp>/Rnf43<em1(IMPC)Tcp>
- Runx1 (runt related transcription factor 1): Runx1<tm2.1Gss>/Runx1<tm2.1Gss> PMID:23823022
- Rxfp2 (relaxin/insulin-like family peptide receptor 2): Rxfp2<tm1b(EUCOMM)Wtsi>/Rxfp2<tm1b(EUCOMM)Wtsi>
- Slc30a8 (solute carrier family 30 (zinc transporter), member 8): Slc30a8<tm1a(KOMP)Wtsi>/Slc30a8<tm1a(KOMP)Wtsi>
- Slc40a1 (solute carrier family 40 (iron-regulated transporter), member 1): Slc40a1<tm1.1Mmfe>/Slc40a1<tm1.1Mmfe> PMID:25100063
- Slc4a10 (solute carrier family 4, sodium bicarbonate cotransporter-like, member 10): Slc4a10<tm1b(KOMP)Wtsi>/Slc4a10<tm1b(KOMP)Wtsi>
- Smarcal1 (SNF2 related chromatin remodeling ATPase like 1): Smarcal1<tm1a(EUCOMM)Wtsi>/Smarcal1<tm1a(EUCOMM)Wtsi>
- Stau2 (staufen double-stranded RNA binding protein 2): Stau2<em1(IMPC)Mbp>/Stau2<em1(IMPC)Mbp>
- Stk16 (serine/threonine kinase 16): Stk16<tm1.1(KOMP)Vlcg>/Stk16<tm1.1(KOMP)Vlcg>
- Svep1 (sushi, von Willebrand factor type A, EGF and pentraxin domain containing 1): Svep1<tm1b(EUCOMM)Hmgu>/Svep1<+>
- Tet2 (tet methylcytosine dioxygenase 2): Tet2<tm1.1Mjxu>/Tet2<tm1.1Mjxu> PMID:21803851
- Tfr2 (transferrin receptor 2): Tfr2<tm1.1Anro>/Tfr2<tm1.1Anro> PMID:20179178; Tfr2<em1(IMPC)Rbrc>/Tfr2<em1(IMPC)Rbrc>
- Tmcc2 (transmembrane and coiled-coil domains 2): Tmcc2<em1Tar>/Tmcc2<em1Tar> PMID:35563652
- Tmem72 (transmembrane protein 72): Tmem72<tm1b(KOMP)Wtsi>/Tmem72<tm1b(KOMP)Wtsi>
- Tppp (tubulin polymerization promoting protein): Tppp<tm1.1(KOMP)Vlcg>/Tppp<tm1.1(KOMP)Vlcg>
- Trp53bp2 (transformation related protein 53 binding protein 2): Trp53bp2<tm1b(EUCOMM)Hmgu>/Trp53bp2<+>
- Ubac1 (ubiquitin associated domain containing 1): Ubac1<em1(IMPC)J>/Ubac1<em1(IMPC)J>
- Ubl7 (ubiquitin-like 7 (bone marrow stromal cell-derived)): Ubl7<em1(IMPC)Tcp>/Ubl7<em1(IMPC)Tcp>
- Vegfb (vascular endothelial growth factor B): Vegfb<tm1b(EUCOMM)Hmgu>/Vegfb<tm1b(EUCOMM)Hmgu>
- Vhl (von Hippel-Lindau tumor suppressor): Vhl<tm1Mcs>/Vhl<tm1Mcs> PMID:17992257
- Vwf (Von Willebrand factor): Vwf<tm1.1Geno>/Vwf<+> PMID:27212476; Vwf<tm1.1Geno>/Vwf<tm1.1Geno> PMID:27212476
- Wdr45 (WD repeat domain 45): Wdr45<em1Wrst>/Y PMID:34043061
- Ydjc (YdjC homolog (bacterial)): Ydjc<tm1.1(KOMP)Vlcg>/Ydjc<tm1.1(KOMP)Vlcg>
- Zfp536 (zinc finger protein 536): Zfp536<tm1.1(KOMP)Wtsi>/Zfp536<+>
- Zfp641 (zinc finger protein 641): Zfp641<em1(IMPC)J>/Zfp641<em1(IMPC)J>
- Zfp689 (zinc finger protein 689): Zfp689<tm1.1(KOMP)Vlcg>/Zfp689<tm1.1(KOMP)Vlcg>

Phenotype: increased hemoglobin content
increase in the total hemoglobin content in the circulating blood
Identifier: MP:0005564
Synonyms: increased haemoglobin content
Parent terms: is a abnormal hemoglobin content
